# GPBP1L1 (GC-rich promoter binding protein 1 like 1)

Organism: Homo sapiens
Source: ChEA3, ARCHS4 co-expression library
Content: the 300 genes whose expression follows the factor's most closely across public RNA-seq samples

Co-expressed genes (300):
SP1, PTBP3, NMTRS-TGA3-1, IGHD1-1, IGHD1-14, IGHD1-20, IGHD1-26, IGHD1-7, IGHD1OR15-1A, IGHD1OR15-1B, IGHD2-21, IGHD4-11, IGHD4-17, IGHD4-23, IGHD4-4, IGHD4OR15-4A, IGHD4OR15-4B, IGHD5-12, IGHD5-18, IGHD5-24, IGHD5-5, IGHD5OR15-5A, IGHD5OR15-5B, IGHD6-13, IGHD6-19,
IGHD6-25, IGHD6-6, IGHD7-27, IGHVIII-22-2, TRBD1, TRDD1, TRDD2, TRDD3, TRIM60P10Y, ELOCP4, KRTAP5-14P, IGHD3OR15-3A, IGHD3OR15-3B, TSPY21P, ELOCP13, YWHAEP2, TSPY16P, MTND3P3, IGHD2OR15-2A, IGHD2OR15-2B, EIF4B, ELOCP9, CDY8P, ATP11B, CNOT1,
MTND3P20, TRIP12, CD2AP, IGKV2D-36, PBX2, ELOCP10, ELOCP34, NUFIP2, ISY1-RAB43, TPT1, ZC3H11A, BRK1P2, KHNYN, UHMK1, USP9YP24, CRIPTOP1, STRN, CAB39, RCC2, IGHVII-67-1, PICALM, F11R, ZDHHC20, IQGAP1, RNF169,
UBE2V1P7, NOP9, ELOCP17, UBR5, TCF20, DDX17, ZBTB7B, PPTC7, KLF13, ECPAS, UBR4, RBMY2UP, WDR26, ACTR2, ESYT2, XPO1, NUP153, MCL1, SMCR8, FAM120A, BLTP2, ZDHHC5, AFF1, RTL8C, GLYR1,
LRBA, USP7, KDM3B, ELK4, APH1A, TM9SF3, IPO7, ACIN1, RAD23B, ERAP1, BRWD3, PABPC1, MED13L, KDM7A, SLC6A6, ABHD17AP7, WDR82, RBM27, MBNL1, LRPPRC, KDM2A, ERBIN, PPP4R3A, PDS5A, ADAR,
ARFGEF1, HNRNPU, MSN, RPL12, MTPN, HNRNPL, USP24, STAT6, LNPEP, HDGF, DNM2, USO1, ELOCP11, ELOCP16, RPL23AP42, IGF2R, NCOA4, CPSF7, TMEM123, ELF4, DIAPH1, MBD2, EHBP1L1, DYRK1A, UBP1,
MLEC, TBCB, CNPY2, ASXL2, SETX, YBX1, MED13, RASSF3, SFPQ, ZFP91, TRIM25, ZNRF2, PANK3, DDI2, HNRNPF, ANAPC11, SRRM2, ANAPC1, UBE3C, MDN1, PARP4, EPB41, NSD1, DSG2, EP300,
PI4K2B, OSBP, CMTR1, SERBP1, RPL4, PHPT1, PTP4A2, UPF1, NUP205, PLCB3, IKZF1, STAT5B, ARFGEF2, WIPF1, ANP32A, GRK2, IGHV1OR16-2, BMP2K, EEF1A1, DOCK2, SMG1, KDM5C, MFN2, SMG7, KLF5,
SPCS3, EEF1G, VPS13D, PSMA7, EMC4, JADE2, CRYBG1, PAFAH1B3, PTAR1, LCP1, CBL, SCAF8, ROMO1, HIRA, EEF2, HNRNPA3, EFCAB14, HIPK1, U2AF2, GCN1, DENND11, WAC, HEATR1, STT3B, NDUFB8,
UBTF, FEZ1, NAA38, SLK, RPS6KA1, LMNB1, SMARCD2, DAZAP1, RPS21P8, WDTC1, COXFA4, SLC71A2, PPP1R15B, PDCD6IP, TLN1, CANX, FAM78A, MKNK2, EIF4EBP2, COPS6, TRAPPC5, TAP2, AAMDC, HECTD1, WNK1,
PRPF8, DDX21, ARHGEF2, RBM12, ZNF217, EIF3E, TRANK1, SMG5, IGHVII-49-1, PPP4R3B, LARP1, CSDE1, IGLV3-31, UBE2E1, ATXN7L3, XPO7, NET1, BTG4P1, TDP2, EMB, NR2C2, SZRD1, NCOA2, PPP2R5A, MTA2,
MEX3C, MOGS, PPP1R8, OXSR1, IFT22, SUPT6H, USP12, TUBA1A, ARAP1, MLLT6, BAZ2A, DHX9, PABPC4, B4GALT5, AHCTF1, UCHL1, ZNF664, HNRNPUL1, PATL1, GTPBP2, ANO6, SRP14, RAD21, PAK2, RCOR1
